# placenta

Organism: Homo sapiens
Source: Harmonizome dataset HPA Tissue Gene Expression Profiles
Set type: tissue
Association: gene-tissue associations by differential expression of gene across tissues
Measurement: gene expression by RNA-seq

The vascular organ in mammals except monotremes and marsupials that unites the fetus to the maternal uterus and mediates its metabolic exchanges through a more or less intimate association of uterine mucosal with chorionic and usually allantoic tissues; also: an analogous organ in another animal. (BRENDA Tissue and Enzyme Source Ontology, BTO_0001078)

High expression (1198):
PHACTR2, TRIML2, STS, RASA1, ERVV-1, HMGB3, LINC01118, PSG9, PSG4, PSG5, PSG2, PSG3, PSG1, SLC38A9, BCORL1, HACE1, ZNF595, SIAH1, KISS1, CGB5, CGB1, CGB2, HSD17B1, SLC13A4, MORC4,
CYP19A1, SKP2, ACKR2, PAPPA, GH1, GCM1, CHAT, FOXO4, MEST, EBI3, FLT1, HIC2, FBN2, DLX4, RGPD2, RGPD1, RGPD4, ZFAT, HEXB, EZHIP, HGF, MAGEA8, EGFL6, MBNL3, ISM2,
PAPPA-AS1, ERVFRD-1, LIN28B, HBG2, HBG1, ERVW-1, ODAPH, PLAC1, PRG2, ANKRD33, HTRA4, ACSS1, PLAGL1, LINC01119, NPFFR2, ZNF560, MLLT1, SIGLEC6, PAPPA2, GPC3, CGA, PLEKHA8, USP27X, CTSL, CRH,
TFPI2, ADAM12, KIAA0040, HLA-G, SVEP1, SLC60A2, NOTUM, ERVMER34-1, ALPP, SLC39A1, EMC1, ARID3A, CLEC1A, ZNF554, SPESP1, DVL3, DAG1, RYBP, EGFR, CSH1, CSH2, TAC3, CDK2, NCSTN, OPN3,
ADAMTS20, BRD4, SH3TC2, PHLDA2, FCGR2B, PIP5K1A, BIRC7, SPINDOC, SPTLC3, ALPG, IGF2BP3, SLC5A6, FSTL3, MAN1A2, IGF2, OLAH, TGFBR1, GSE1, ADAMTS18, SLC43A2, CDKN1C, BMP1, ADAMTSL4, IL6ST, CRIM1,
ZNF22-AS1, CAPN6, FAM124B, DKK1, NFE2L3, HSD3B1, ARMS2, TFPI, DNMT3A, BPGM, MBD3, HEXIM1, LEPROTL1, SLC49A4, SP6, SLC2A1, CYSLTR2, TRAM2, GXYLT1, COL11A1, IL12RB2, RNF2, TPTE, PDGFB, SERPINE2,
COX4I2, IGDCC3, MAP1LC3C, VGLL3, DACT2, BET1, IL33R, ANO2, CSF2RA, TINAGL1, GDF6, MSMP, COLEC12, DDA1, VGLL1, APLN, CLDN6, MYLIP, MAN1C1, TMED7-TICAM2, HYAL4, WNT2, AZIN1, PEG10, PAGE4,
BMP6, AREG, MSX2, WDR64, FAM162B, CHML, ATMIN, JADE3, EVI5, ARL6IP6, TCHH, PISD, TENM3, EGFL7, CYTL1, RNF17, PRL, IGFBP3, C8orf58, SLC44A2, MAGEA9, CDYL2, C20orf202, FAM89A, CYTH3,
MB21D2, MC1R, COL4A1, AGTR1, DAB2, CDH5, LAMC3, RTL1, KATNBL1, PGF, COL15A1, S1PR2, RGPD3, RPN2, LVRN, IGF2BP1, NOG, UCK2, POFUT4, GRAMD2A, OLR1, LTN1, ZNF354B, LAIR2, DDX43,
LOXL3, ARHGAP28, GJA5, TNS3, EPYC, TLL1, HSPA6, C18orf54, EXT2, SAR1A, ENPP1, CHRM5, NAGA, PODNL1, CHSY1, ATP10D, ADAMTS6, CDC23, CD34, GTSF1, ZNF292, PTGES, DUSP9, TMEM184B, GARRE1,
KRT81, NUTF2, HPGDS, GPC4, MYCN, FAM184A, VSTM5, IDO2, TMED9, ADCY3, CCDC54, SERTAD3, N4BP3, ZSCAN4, CD59, LAMA2, PCDHGA11, ARHGAP42, ADAM17, PTGR3, TRPC4AP, TEX10, MAEL, DLK1, SLC22A11,
IFI6, POMP, COL4A2, JAM3, CCSAP, GABRR1, XKR8, AGFG1, MEOX2, LAMC1, NID1, HTRA1, CCNE1, ACVRL1, F13A1, HIGD1B, MAGEB2, DIPK1B, LARGE2, COL8A2, KDR, JAM2, BMP5, VAMP7, LINC02899,
IGSF5, INHBA, ADRB1, RHOBTB3, GNG11, SOX7, ISYNA1, UBASH3B, MEAK7, L1TD1, UBE2A, ADM, GDPD4, FANCE, MTMR10, TMEM150A, TLR3, MAFK, C17orf58, TDRP, VASN, MTMR4, PCDH12, PEDS1, ZNF165,
BTBD3, FN1, GPR78, LNPEP, CDK6, EDNRB, ITIH5, EPAS1, ZNF878, ARTN, DISC1, CDK7, TP53TG3C, C4orf36, GBA1, ERP44, BEAN1, STRA6, SLC29A3, DLX6, ZDHHC16, DLG5, PLTP, CDYL, PPARD,
SEMA4C, EFEMP1, FAM156B, DDX59, CHST14, SERPINH1, TUSC3, PTK2, SMAGP, TPRXL, AMOT, PABPC4L, DIPK2A, WARS1, LYVE1, NNAT, C1QTNF6, PROSER1, P3H1, ANKS1A, YES1, CGB7, TCAF1, CRYBB1, C1orf174,
FOLR2, COL5A3, TGFBI, CMKLR2, NFAT5, TIMP3, GAA, KSR1, SLC35B4, PLA2G15, SERINC3, LPAR6, CILK1, PHETA2, CD93, SH2D5, FAM156A, SHISA5, HAPLN1, TMEM39A, AEBP2, TRAPPC3L, YIPF6, KIAA1586, FBN1,
OOEP, USP43, FKRP, PTTG1IP, RRAGC, ZNF799, HTR1B, GPX7, SGPP1, POGLUT3, AFF2, DIO3, THSD7A, BMP4, TFAP2A, MMRN2, STC2, ARID3B, RAD23B, ADAMTS9, FAM50A, CLDN19, ESAM, DAPK1, KANK4,
EIF4H, SYCE1, COBLL1, TET1, NECTIN3, CD200, TMEM31, TIGD2, NRP1, EPHB4, P2RY1, CALHM5, CCDC116, FMR1, VPS37A, ELOVL2, IL10RB, SEMA6A, PPM1D, TLE6, DNAJC21, TOR1AIP2, DLX3, MANBA, SLC16A10,
REN, PPM1F, ATF6, P4HA1, GM2A, VPS26A, TSNAX-DISC1, OSMR, NKIRAS2, SYDE1, DFFA, WNT6, F3, IDO1, ACKR3, SUMO4, GDNF, TBX4, MKRN3, LYPD6, SNX6, PGAP6, HTR1F, GABRE, ATG9B,
POLR3D, FAM120AOS, EMILIN2, PDPN, FBXO8, USP9X, DDB1, MFSD2A, SRSF4, CCDC117, NLRP2, GOLT1B, TRPC6, CD274, LIPG, COMT, CEMIP2, IL1RAP, GJB7, ZNF705A, PAGE2, CADM3, PROK1, MPP1, ACVR2B,
AOC1, CLN8, MMP11, TNPO1, SMURF2, PKIB, BACH1, PLXND1, KRT23, ZNF850, RBMS2, EID2, BANP, ALAS2, SMIM13, MESD, LGMN, CYP11A1, SPTA1, KLF1, GGCX, PRKCZ, APLNR, TIE1, ARF1,
MAFF, GALNT15, RP2, CCNDBP1, IGFBP1, ZBTB34, NUFIP2, DIAPH2, NID2, CD300LG, ZCCHC3, SCARB1, SEMA7A, CD276, CREB3L2, TMEM52B, GSDME, LRRC36, PAEP, RBMS1, TARBP2, TFRC, GJA3, SLC13A3, TREML2,
TSHZ1, PROCR, DEDD, TNKS2, EFHD1, DLX5, MATN3, SERPINB9, DLL4, FAM151B, KL, SPP1, ADGRG6, COLEC10, CTDSP1, LAMB4, CCDC102B, F5, KPNA6, HBA2, TLK1, TBX2, TSKS, HBA1, AVEN,
HILPDA, ELL, SPARC, RHOBTB1, RCN1, SLC6A2, P2RY6, GRIN2D, ZC2HC1B, MFSD2B, FZD2, FNDC3A, DEGS1, TP53TG3, SMIM43, PRRC1, PLPP3, TGFB3, SLC16A4, LEP, ADAP2, TM2D2, ZNF697, PPP2R2A, RAD1,
MSC, NUDCD1, NME6, AUNIP, IFNGR2, PALM2AKAP2, CTHRC1, TCAF2, DPPA4, ADAMTS15, PEG3, GOLGA7, GLDN, PRCP, PHLDB2, RPGRIP1, CA8, LIMK2, GABRA3, CD46, TCEAL9, MET, FNTA, MANSC4, USP10,
MORC1, NOTCH3, BCAR3, SDCBP, PRLR, MTHFD1L, STARD13, CYP26A1, DICER1, SPATA22, SYN3, ZC3HAV1L, DDOST, LOXL2, SLC4A2, EMSY, CRLF1, CSF1R, CD14, ADAMTS14, GJA4, SNAP23, RHAG, MYO7A, HIF3A,
TIMM22, GYPA, GANAB, EDEM2, FST, POU2F3, TMEM185A, RPA4, FCGR2A, LHX2, BRWD1, JAG1, UXS1, ITGB5, EMC7, MFSD11, MOCS1, PLOD3, TNMD, PAMR1, PTPN12, SLC39A13, CRYBG1, LGSN, RAB5A,
DEPDC1B, TPST2, DIPK2B, NRK, HBB, ANGPTL1, STXBP6, ENPP2, SUN3, FRRS1, TAF1B, ANGPT2, AHSP, MIR3654, RHD, LAMB1, MEX3D, HEMGN, FMNL2, CD248, SLC2A11, HEXA, ENDOU, GNA12, PLOD1,
SLC6A4, DCTN4, PCDH10, ISM1, CYFIP1, TXK, ATP1A4, PITX2, SLC52A1, CGB8, CALCR, FADS3, CPZ, MYH13, CFAP20, SLC12A9, JPT2, SERPINE1, TP53TG3B, HBD, ADCY4, CDH11, WIPI1, ZBTB10, MAP7D2,
NBPF4, MAGED1, ZP2, GPR34, DOCK9, LRP6, AKR1B1, MAML2, TEK, XXYLT1, MMP23B, TRIM40, PXDC1, IKBIP, PGM3, ZIM2, SUSD1, FCGR1BP, FCGR1A, ZNF366, OR51E1, NIBAN2, TM9SF4, ACER3, DSCAM,
DGCR8, RBBP6, NEDD4, DNAJC25-GNG10, PDIA5, ITM2B, SLC7A4, CYREN, ADAMTS19, ADAM10, AGPAT4, GABARAPL1, MORN3, SLC3A2, RIMKLB, SLC19A3, WFDC1, CARHSP1, HSD11B1, THSD1, PCDHGA10, GBGT1, BZW2, CREM, GOLGA6D,
XAGE2, SLC6A15, LSM12, C1GALT1, EXTL2, SOHLH2, VEZT, NRBF2, GOLGA6C, LRRC32, NR6A1, ERGIC2, GFRA2, GJC1, PRDM6, CMKLR1, RTN2, CISH, CHPF, VPS33A, PCDH11Y, GLDC, PLIN2, PATL1, GUCY1A2,
NBPF6, CLEC4M, KIF26B, YRDC, WWC3, P3H4, GUCY1B1, LRRTM2, EZR, TMEM132A, PLA2G5, CDH15, MED13, ANXA5, KCNMB3, TGM2, TPRA1, ADIPOR1, GATA3, RAB1A, TMEM263, OPRK1, CALHM3, LHX4, SCN11A,
HSP90B1, POLR1A, IGDCC4, USHBP1, INPPL1, RFLNB, WSB1, CLTA, EGFLAM, CTNNB1, GLA, BMP7, NAV2, S100P, TCF21, LAMA5, HSF2BP, GCK, LRRC42, ZNF468, POGLUT2, HEY1, TBX5, PICALM, RCOR1,
TFAP2C, HOXA13, COL5A2, IL1R1, NUP58, SH3GL1, CSPG5, PHOSPHO1, GSTA3, COMMD7, NPL, CEP152, KCNK3, TFG, SEMA3G, TBK1, CNNM2, GLG1, RDH13, CERCAM, RASAL2, POM121L2, TMEM214, PCDHGB4, PVR,
IPMK, COL3A1, PPP1R15B, TNFAIP1, SLC16A12, SMS, INHA, CNEP1R1, PTPRU, KCNJ2, KCNH5, ATP6V1C2, TRIM58, GDF15, LHFPL6, P2RX4, SNX24, HSPA2, GPR37, HLX, LGR5, LZTS1, SLC4A1, GPR143, PCDH11X,
OTUB2, FOXS1, AFF1, PRECSIT, CSF3R, SERPINB2, DUSP5, CRISPLD2, FSTL1, TRPV6, TEAD3, ARSI, ADGRD1, HSPA5, NREP, DYNLT5, AKR1B15, KLF14, KDM4E, ADORA3, RCE1, CYP8B1, UBA2, SYNJ1, TRMT44,
COXFA4L2, FBLN1, FRZB, CLMB, NRN1, RAPSN, CTSV, GRK7, RGS20, GLMP, SEPTIN4, LMNB2, ZFP42, PAQR7, PPIB, COL21A1, ERV3-1, CFAP161, DCP2, TEX30, EPB42, ZNF200, PLEKHA1, GRIP1, FUCA2,
NKAIN4, ZNF765, ACER2, FGL1, UMPS, RAPGEF5, ACBD3, PTEN, RAPGEF1, FAM13A, GPX8, TMEM100, CNTN5, HS3ST3B1, TBC1D23, EOLA2, TGFB2, FRAS1, FHDC1, CBX4, EIF4G2, RAB7A, MCMBP, CD55, CALU,
TUFT1, EXPH5, QSOX1, CORO6, CANX, PTBP1, EVA1B, IER5, CD28, DPP4, C1orf52, ARHGAP26, ITGA1, TMEM115, FAM241A, C1orf115, PXN, SLC30A6, EXOC2, NCOA3, FDX1, UNC50, CHN1, HELZ, LRP2,
SLC19A2, MAP4K3, SNX9, OR51E2, ZNF613, MFAP5, MVB12B, EXOC3L1, MS4A4A, SMG8, MICALL1, RAPGEF2, EIF2AK1, HES7, ERI1, SRPX, NBPF3, SYMPK, VCAN, FNDC3B, KANK3, TMEM40, SEMA6D, C19orf67, NRBP1,
FAM182B, HES2, RAI14, SLC9A1, TMEM35B, EVA1A, RAB42, POTEF, PDZD2, COL6A1, GSK3B, TGFBR3, MINPP1, AFAP1L1, FAR2, NDNF, NECTIN2, ATP7B, TJP1, SURF4, EFNA1, OTOGL, ASAP1, RBX1, SNAP29,
LRRC4B, TNNT3, GABRA4, ZNF331, RFPL4B, ATP6V1B1, C21orf91, NEU1, SLC16A3, KIRREL1, POMT2, SORBS3, C12orf56, LNX1, RPIA, BCAT1, NCKAP5L, RNF170, FBLN2, GATA2, SMYD2, EIF2S2, CALR, C1QTNF1, GDPD5,
HCRTR1, YTHDF3, MFRP, BTG3, TWIST1, NEK3, RHBDF1, KRT39, RPN1, SOX13, AP2S1, ARHGAP17, ZNF701, PRTG, COLGALT1, ARNT, TSPAN14, PFKFB4, CNN3, HSD17B2, CSPP1, VSIG4, GLRX, SMNDC1, MAGEA4,
COL2A1, TMEM74B, GRHL1, DNMT3B, ABCA1, TOMM34, LCMT1, TMEM106A, PCTP, ZNF90, VWA1, ABCF1, PPT2, MED12L, ADRB3, LURAP1L, CLIC3, AMOTL2, STK3, JCAD, MMP14, TUBA3E, PTPRT, ABLIM3, MIR1915HG,
KCNS2, CCDC68, AMMECR1, CDO1, BNIP3L, LUM, TBX20, ZNF507, MYL4, OLFML2B, NMT1, THOC6, NRP2, GUSB, STIP1, PDE6G, CSPG4, DNAH2, VTN, ITGBL1, GOLPH3, KRT86, KRABD1, PLCL2, TMEM266,
YY1, PLOD2, MRGBP, NOCT, SLC1A6, CASTOR1, MCTP2, ADAMTS2, FEZ2, MTUS1, AMD1, HS3ST6, DNAJB9, SNX2, ZNF77, PPBP, DKFZP434E1119, TENT5A, KCNG1, NAV1, NEK7, P2RY14, CDC34, LIN37, ADAMTS5,
DNMT1, ZNF117, STARD3NL, CSRP2, NEDD9, DNAJC6, TAL1, LGR4, RADIL, SLC39A12, CSE1L, MFAP2, NPC1, FLVCR2, TP53TG3D, STC1, TRIM24, STOM, IGF2BP2, LY6K, CATSPERZ, BRINP2, TRIM33

Low expression (796):
LINC01550, ZNF385D, NRXN1, MTUS2, NMNAT3, PDZD4, NAP1L2, BEX5, ACAD8, SATB1, ALDH2, PLIN5, DENND2C, APOM, RELN, ZC4H2, MPV17L, CA11, SLC16A11, FBXO6, BDH1, RIMBP2, MBP, PCDH9, LRRC4C,
ZDHHC15, KIF19, SEZ6L, KCNN3, CXCL12, CCT6B, MAGEE1, TENM1, PECR, AKR1C1, ATOSA, POMZP3, ENHO, MCCC1, SVIP, SLITRK5, ZC3H12B, PTCH2, CAPS2, ATP2B2, PLIN4, MPC1, ARRDC5, ANKRD20A3P, GRIK3,
GRIN2A, COQ10A, TNRC6C, PNPLA7, AKR1C2, NTN5, OR52N4, ITIH4, KLF9, IGFALS, GLS2, ACACB, RAB26, DAPK2, TCEAL2, TOB1, DAB1, CCHCR1, FAM24B, RIC3, KBTBD3, FAHD2B, FLT3, UNC5A, KHK,
SCLY, TBC1D8, FBXO2, AGAP10P, ECSIT, TEX12, DECR1, CD1E, GCDH, MDH1B, CAMKMT, NABP2, ANKRD29, CYP46A1, CHL1, ACSM1, NHLRC1, AGAP9, MROH7, PEX5L, SPTBN4, TARS3, KLF12, DMRTA1, SLC5A4,
KCNA2, CHRNA7, UROS, POU3F1, LRAT, FAM53A, MAST1, DHRS4L2, VPS13A, ZSCAN2, DBNDD1, PLP1, BHMT, LIPJ, SFRP5, CALML6, ZNF771, SAT2, FBXO44, ITGA7, CCN3, ATP23, SIRT3, TMEFF2, GFRA3,
PAIP2B, SLC10A5, ALDH5A1, EIF4E3, JAKMIP3, MYO3A, DNHD1, JMJD7-PLA2G4B, FAM185A, PRKCQ, SBK1, SLC25A42, ZMAT1, VWA7, METAP1D, RORC, TRIM74, ZFR2, CYP4F11, MRPS9, SLC27A5, GKAP1, HLA-DQB2, ISOC2, LCN10,
CHST8, MDN1, DUSP23, ZNF579, PAOX, PQBP1, PCBD2, KBTBD11, ZP3, FAM162A, IZUMO4, HMGN5, CACNG8, FMO2, GPLD1, ACAT1, MT1X, SMPD3, AGFG2, FCER1A, WASF3, CIMIP2B, AMY2B, CD1C, BHLHE22,
PPP1R1A, SLCO5A1, LCN12, TSPOAP1, GRIK5, ANKRD20A2P, PMP2, TTLL7, GSTM4, COLGALT2, NRG1, PTPN20, CFAP68, GFRA1, SLC25A40, NOVA1, ABCD2, BCL2L10, NEO1, FAM78B, DMRTC1B, OLFM1, CPNE6, MYRIP, LINGO4,
ANKRD20A1, DMRTC1, LIAT1, CADM4, RCAN2, ACTR1B, MYOT, SORCS2, KLHL32, ANKRD20A4P, PER3, CYS1, SLC25A23, KIAA1755, PIEZO2, AMPH, KLHL10, SORCS1, LGI1, SLC22A13, TNIP3, HINT1, CCDC91, NUDT10, INSC,
PSMG4, CNTN2, TMEM38A, TMEM74, MYBBP1A, TMEM47, GSTM2, RGS7BP, GLYATL2, ALDH3A2, SPOCK3, PACRG, ANO5, BCL7A, TTC24, DGAT2, WDR17, SLC16A9, RERGL, SLC25A27, CYP3A7, RASD1, ALKBH3, STK33, CPE,
EMCN, ITGAE, PPM1B, F11, KCNN2, SNRPN, PCDHA11, FAM209B, SOX2, ASB16, MPND, KLHDC8A, MAPDA, PRRT3, GSC, HADH, OTUD7A, BMERB1, EPM2A, FMO3, CYP3A4, DNPH1, STUB1, ACADSB, GALNT16,
PDCD1, HDHD5, DMAC2L, UBE2QL1, DHRS11, IL34, SMIM19, SOX10, GOLGA8O, DGCR6L, PTCHD1, SERF1B, PKHD1L1, KIF5C, PPARGC1A, MSTN, FAM209A, SLC18A2, GOLGA6L9, DHRS7, CCL19, TOMM5, PCDHB4, DRC5, CYP2C8,
KCNJ11, TRIM66, CD6, NALF2, CDH23, ZFYVE28, TMEM238, HLA-DOB, CLYBL, MDGA1, PACSIN1, MCAT, FAM221B, EIF4EBP3, CD8A, LDOC1, AMT, SNED1, PITRM1, TNNI3K, PRRT4, RSPH4A, MROH7-TTC4, NPTX2, CPEB3,
SERF1A, COQ8A, ITGA8, EEF1A2, SLC25A33, FRMD5, CHD5, RNF180, SLC5A7, CIMAP2, SERPINA5, CNTN1, TATDN1, L3MBTL4, CCL16, ABCA10, HLA-DPB1, FITM2, LAMP5, TMEM256, GLI4, AMER1, HOXA4, CIDEA, GBP6,
HLA-DOA, RNLS, GOLGA8N, KIAA1671, MAP2K6, PHF7, BMP3, DUSP26, BEND5, DTWD2, CFAP46, OPCML, REPIN1, NAP1L6P, DBP, NFIA, MAB21L1, GALNTL6, ZNF688, ADAM22, AGBL3, DNAJC12, URB1-DT, ZNF277, KLRG1,
SAMM50, VWA3A, POP5, SV2C, GSTM5, TSLIG3C, DHRS4, PER2, YPEL1, MCF2L2, YBEY, GNG7, SNRNP25, GSPT2, HOMER2, ENAM, GOLGA8Q, DCAF11, KLF13, ATP8A1, ZC3H8, PPDPF, PCDHA3, COMMD3, CHST4,
FCN2, NR3C2, CEP70, AQP7, CD1B, RDH5, GOLGA8R, ADAM23, RBP5, SLC35E4, BHMT2, KLHDC9, NLRP9, WIPF3, DMGDH, DNM3, SLITRK3, THEMIS, EYA4, GOLGA7B, MYL5, DAND5, ZXDA, NR1H4, SPG7,
THBS4, PKP4, RPS6KL1, MANEAL, EPB41, TTLL13, IFT172, PTPN5, CATSPER2, FAM227B, DENND11, MTTP, SAMD12, IDNK, MLXIPL, AK5, COMMD6, TMEM255A, NCAM1, DCLK1, TTC16, ZNF485, CLEC10A, NPY, ATP1A3,
LGI3, PHKG1, CDHR3, RBL2, HCG27, CYP2D6, TENM2, ACADM, HLA-DRB1, LMF1, CYP2R1, CYB5R5, ZFP36L2, KLK11, OCIAD2, GPD1, SLC47A1, AKAP1, R3HCC1, LRRC20, LINC03124, LRRC18, RIBC1, LCN6, SETD6,
VAMP1, CA13, SYCE2, TSLP, CCR4, IGLL5, HLA-DRB5, KIAA1958, MRPL23, FAM221A, TNFRSF13B, ANAPC7, MAP2, ASB13, DPYD, PRKRA, MYOM2, ALDH1L1, AS3MT, TRPM8, ZFAND4, RNF32, NT5DC1, RNPC3, LIN7B,
DACH2, SRD5A1, KHDRBS3, MZB1, TMEM72, NUGGC, MACROH2A2, BCKDHB, SLC4A5, TUBA8, CCDC112, ACCS, ACKR4, PRELID2, GAS2L2, DRC3, DCAF12L2, PHF21B, LRP5L, RAB39B, TAFA1, NSMF, NUDT11, GDF10, MIGA2,
SGF29, STEAP2, SCAI, ARIH2OS, SLC16A7, EGR3, NOS1, NDUFV1, PGAP4, TEF, PRPS2, CYP7B1, KCNK10, SGPP2, POLR3GL, GCNA, GPR83, UCP3, MKX, TNNC2, POLR2I, MOSPD3, ADRA1A, CNNM1, CNTN3,
DGLUCY, ASNS, FHIT, ABHD2, SUSD5, LEKR1, FAHD2A, SLC25A18, NAA80, ENPP4, PPA2, ARPP21, MZT2A, BCHE, CARMIL3, HOXA2, ANK2, C8orf34, COX11, TUBA4A, PTGDR, RYR3, DHRS4-AS1, AMPD1, SHISA2,
C1QTNF3, GDAP1, SRR, GABRB3, SLC25A21, TDRD3, AK1, ZNF747, ZNF584, COXFA4, RASD2, ATP6V1G2, CD27, FAM153A, TSPYL1, NINL, PLCXD3, CD5, PSMF1, SORD, HYKK, PODXL2, NUDT16, ACSF3, SRP9,
STK39, IFRD2, MRPS25, NPRL2, FPGS, NEK10, SCPEP1, SNX15, RPUSD4, CERS4, NPM2, PMEPA1, PCDH7, HTR3A, GNAZ, CATSPER3, RAD9B, SPTSSB, TST, SERGEF, TUFM, ZNF540, DCDC2B, VEGFD, ADH1B,
SIPA1L3, CAMTA2, NAT8, POM121L7P, CD207, SNAI3, RASSF9, CGREF1, SLCO3A1, PITPNM3, SIAH3, NOXA1, GALNT14, MPPED1, ODC1, ROM1, TBX6, ZFHX4, NIPAL3, COX7C, ALDH3A1, RMDN1, FOXI2, SRMS, DCT,
PPP2R5C, SHF, BTBD6, CCL14, HLA-DQA2, NLRP14, LIAS, CBX7, TOMM7, EPHA4, ZNF589, ABHD14B, DENND1B, TMEM177, TAFAZZIN, TMEM219, C5, TPO, ZNF727, INPP5J, PTPN4, NME5, FAM50B, ZNF181, TDRD1,
GDF9, MT1M, CBX6, MCF2, CCDC17, POLDIP2, PILRB, ADCYAP1R1, TAT, AR, SOAT2, SPNS3, MTHFD1, PFKFB2, OXCT1, HLA-DPA1, BUD23, TSEN2, CRIPAK, CST3, EXOC3-AS1, AQP6, PARP3, ANKRD28, JCHAIN,
FAM222A, ARHGAP35, USP44, FRMPD3, ERBIN, UPRT, SLC25A20, GPR55, GPM6A, NBEA, GOLGA8A, PKDREJ, ACSBG1, PAX6, CFHR3, ZNF775, KCNJ9, PEX5, ZNF536, KDM8, CLEC4F, EMILIN3, PCNX2, CENPV, MYEF2,
ANAPC15, PLIN1, CCER2, FAM171A1, CYP4F22, GNAO1, GHRL, CLUH, GCLC, LINC02693, RRP12, IMPG2, MTDH, TM4SF4, ALK, TTC39A, STRC, MYO18A, LINC01547, CD8B, NMT2, ARHGEF28, RAB4A, DNAAF8, PRKAR1B,
CACNA1I, GIPR, JAKMIP2, CARNMT1, CARD11, LYRM7, DNAJC4, B4GALNT3, COQ3, SLC38A5, TMEM200C, XKR4, TPMT, ACBD4, LRIT3, CCL17, ZNF780A, ME1, IFI27L1, GZMK, IL13, IFT70A, CHRFAM7A, POU2AF1, CCDC159,
PTPRS, COL4A3, LYRM9, CD3D, SSTR2, GOLGA8B, ANKRD45, TMEM143, OSBPL1A, SORL1, GOLGA8S, CXADR, ZNF214, SLC16A8, EEIG1, FAIM2, CDRT15P3, TFB1M, LANCL3, COX20, PALS2
